# somite 06

Organism: Mus musculus
Source: Alliance of Genome Resources curated wild-type expression
Aspect: anatomical structure

Genes expressed here (12):
- Fgf7 (fibroblast growth factor 7): (TS15, RNA in situ) PMID:8186145; (TS16, RNA in situ) PMID:8186145
- Hoxa3 (homeobox A3): (TS13, RNA in situ) PMID:2904354
- Hoxa5 (homeobox A5): (TS12, RNA in situ) PMID:10030592
- Hoxb4 (homeobox B4): (TS16, RNA in situ) PMID:10559481
- Hoxb5 (homeobox B5): (TS12, immunohistochemistry) PMID:1353982
- Hoxd4 (homeobox D4): (TS17, RNA in situ) PMID:9272954; (TS15, RNA in situ) PMID:9360992; 2 more
- Mef2a (myocyte enhancer factor 2A): (TS15, immunohistochemistry) PMID:8817457
- Myf5 (myogenic factor 5): (TS14, immunohistochemistry) PMID:7929574
- Nav2 (neuron navigator 2): (TS15, RNA in situ) PMID:15158073
- Pax1 (paired box 1): (TS15, RNA in situ) PMID:7915533
- Prtg (protogenin): (TS13, RNA in situ) PMID:16881056
- Vgll3 (vestigial like family member 3): (TS15, RNA in situ) PMID:19118645; (TS17, RNA in situ) PMID:19118645

Identifier: EMAPA:16186
Parent terms: is a trunk somite; part of trunk paraxial mesenchyme
